# muscular dystrophy-dystroglycanopathy type B3

Organism: Rattus norvegicus
Source: Rat Genome Database disease ontology annotations
Evidence codes: ISO sequence orthology

A muscular dystrophy-dystroglycanopathy type B that has material basis in homozygous or compound heterozygous mutation in the POMGNT1 gene on chromosome 1p34.1.

Genes annotated directly (1):
- Pomgnt1 (protein O-linked mannose N-acetylglucosaminyltransferase 1 (beta 1,2-)): ISO from OMIM; ISO from ClinVar PMID:17576681

Identifier: DOID:0112378
Synonyms: congenital muscular dystrophy-dystroglycanopathy with impaired intellectual development, type B3; congenital muscular dystrophy, POMGNT1-related; MDDGB3; MUSCULAR DYSTROPHY-DYSTROGLYCANOPATHY (CONGENITAL WITH INTELLECTUAL DISABILITY), TYPE B3; Muscular Dystrophy-Dystroglycanopathy (congenital with mental retardation), Type B, 3
Parent terms: is a autosomal recessive disease; is a muscular dystrophy-dystroglycanopathy type B; is a intellectual disability
